Organism: Homo sapiens
Source: DisGeNET, all sources
Class: Mental or Behavioral Dysfunction

Score 0.3 or more (7):
ABAT, CRH, ERCC6, FOLR1, MECP2, RPS6KA3, VDAC1

Disease: Developmental Psychomotor Disorders
UMLS: C0751456
